Organism: Homo sapiens
Source: Harmonizome dataset GO Biological Process Annotations
Set type: biological process
Association: gene-biological process associations from curated gene annotations
Measurement: association by literature curation

Genes (23):
- AMER1 (APC membrane recruitment protein 1)
- BASP1 (brain abundant membrane attached signal protein 1)
- BMP4 (bone morphogenetic protein 4)
- CD24 (CD24 molecule)
- CD34 (CD34 molecule)
- FOXC2 (forkhead box C2)
- GLI3 (GLI family zinc finger 3)
- KLF15 (KLF transcription factor 15)
- LGR4 (leucine rich repeat containing G protein-coupled receptor 4)
- MEF2C (myocyte enhancer factor 2C)
- MTSS1 (MTSS I-BAR domain containing 1)
- OSR1 (odd-skipped related transcription factor 1)
- PAX2 (paired box 2)
- POU3F3 (POU class 3 homeobox 3)
- PROM1 (prominin 1)
- PTCH1 (patched 1)
- PTPRO (protein tyrosine phosphatase receptor type O)
- SIX2 (SIX homeobox 2)
- STAT1 (signal transducer and activator of transcription 1)
- TCF21 (transcription factor 21)
- TSHZ3 (teashirt zinc finger homeobox 3)
- WNT4 (Wnt family member 4)
- WT1 (WT1 transcription factor)

Gene list: cell differentiation involved in kidney development
The process in which relatively unspecialized cells acquire specialized structural and/or functional features that characterize the cells of the kidney as it progresses from its formation to the mature state. (Gene Ontology, GO_0061005)
Link: http://amigo.geneontology.org/amigo/term/GO:0061005
